Set: sphingolipid biosynthetic process (GO:0030148)
Species: Caenorhabditis elegans
Database: WormEnrichr library GO Biological Process AutoRIF Predicted zscore
Set type: genes predicted for the term from their co-expression with genes already linked to it

Genes (200):
abts-3 ace-2 acl-12 acs-17 acy-3 adah-1 aex-3 ampd-1 atgp-1 B0303.11 bam-2 bar-1 C03A3.2 C07E3.3 C14A4.12 C25F9.5 C26D10.6 C27H5.2 C34F6.10 C44H9.5 camt-1 catp-7 ccch-1 ceh-18 cest-26
cpna-1 cpz-2 crim-1 ctl-2 cyp-33C7 dct-6 deb-1 dec-7 dep-1 dlk-1 dnbp-1 egl-15 egl-19 egl-44 egl-8 eps-8 ets-4 exc-5 exc-7 F13D11.4 F14B8.5 F21D12.3 F28C1.3 F32B5.6 F32B5.7
F35B12.10 F35C11.4 F40B5.2 F42G2.2 F46G10.2 F47G3.1 F54D1.6 F55H12.3 fbxl-1 fdgt-1 frm-7 fshr-1 fut-8 gcp-2.1 gei-1 gid-2 gly-6 gob-1 gon-2 gpa-17 gpcp-1 hda-4 hif-1 hir-1 hlb-1
hlh-30 ifbp-1 ifo-1 inx-10 ipla-7 itx-1 jph-1 jun-1 K02A6.3 K03A11.5 K05F1.6 kcc-2 kgb-1 kin-1 kin-2 kin-29 klf-1 klp-4 lev-10 lfe-2 lim-9 lin-14 lin-18 lin-2 lin-59
lpr-2 M04C3.1 mab-31 math-26 math-3 mdl-1 mef-2 mfsc-1 mlk-1 mrp-1 ncr-1 ncs-2 ncx-2 nep-2 nep-21 nhl-1 nhr-120 nhr-126 nhr-14 nhr-144 nhr-3 nhr-45 nhr-5 nhr-8 nhr-90
nhx-4 npr-28 nrfl-1 oac-46 pat-12 pde-4 pde-6 pept-3 pes-7 pitp-1 plc-1 plc-2 pmp-2 ppm-2 prk-1 prmn-1 ptp-1 R05G6.10 R07E3.1 R11F4.1 rege-1 rig-6 rskn-2 saeg-1 sem-4
sesn-1 slo-1 slo-2 sma-10 sma-5 sma-9 smp-2 soc-2 spv-1 srr-4 sulp-8 syx-2 T01E8.1 T12A7.2 T13H5.1 T19D12.2 T19D12.6 T23F2.2 T28D6.4 tag-343 tax-6 tep-1 tmem-24 tom-1 tpa-1
tps-1 trak-1 tub-2 twk-8 unc-13 unc-14 unc-36 unc-43 unc-49 unc-53 unc-73 unc-82 unc-83 unc-9 unk-1 vhp-1 wdr-62 Y34B4A.4 Y43F8C.3 Y47G6A.5 ZC190.4 zfh-2 zipt-2.1 ZK1290.13 ZK470.2
